Organism: Homo sapiens
Source: Enrichr library Rummagene signatures
Set type: gene sets mined from supplementary tables of open-access papers
Resource: https://rummagene.com/

Labelled up (1080):
CC2D2B, KRTAP19-6, LRRN1, LIN7A, EPHB3, AEN, B4GALT7, TLR5, RSPH14, ASPN, PALM2AKAP2, EIF4EBP3, KCNJ14, PFAS, MEX3A, CDCA5, ARHGAP20, IL1A, RASGEF1C, ARHGEF11, MEF2C, AICDA, KRTAP19-5, CARM1, EEPD1,
PPP1R2P1, CNNM4, FOXD2, IL17RC, FAM168A, SLC66A3, STXBP5L, ZNF365, FER, RGS16, EDNRB, IGDCC3, GNRH1, GPR87, DUSP7, PURA, SYT3, ABHD17A, BRSK2, CACNA2D2, CCDC74B, KRT6A, HSPE1, BCAT1, PLD5,
KCNMA1, MAP2K5, SPNS2, PLCB3, BOD1L2, NKPD1, UGT2B17, SPAG4, VDR, DUSP28, SERP1, NAGPA, PTGFR, ABTB2, SEC31B, PRSS35, HSPA9, APBA2, METRN, MEST, TSPAN1, AGR2, NAGS, RAB42, GABRD,
HDAC10, PHF20L1, LUZP2, USP2, MNX1, CPEB3, EFNA5, NFIL3, POLDIP2, TCHH, CTAGE8, WSCD1, SLC67A1, FOXD4, RSPH10B, MAP1A, ASIC3, ANG, SMIM5, PRR7, SLITRK3, ARC, PGR, TARS3, PITPNM1,
PPP1R14A, CLDN18, TTPA, OTX1, MRPL10, DDC, CHSY3, MSRA, HOXB13, TBKBP1, LAMC3, PLAC8L1, COL9A2, PLA2G4C, N4BP3, CLEC18B, RNF19B, S100A7A, ROBO2, PDE4A, EMP1, VMAC, ZNF496, PUSL1, KLHL31,
HOATZ, PCCA, CHGA, CUBN, PKP3, RAB26, ABCB5, CYB561D1, RSAD2, PITPNC1, AOC3, ERAP1, PLIN1, S100A2, MATK, B4GALNT3, GLB1L3, CTAGE15, MAP3K6, CNTNAP1, MINK1, TOX, JPH1, NKD1, FOXN4,
GPR37L1, SLC7A5, TNR, KCNQ2, CHST11, STARD13, LILRA4, SHC4, SSX3, COL7A1, PCSK2, KCNK6, LDLRAD3, MTARC1, PRDM12, FOSB, FGL2, GDA, SCRIB, BDNF, AXDND1, PTPN23, BOD1, ST3GAL4, L3HYPDH,
HTR3B, CHDH, UCN, WT1, PTGER3, NUGGC, CITED1, SP140L, RAB40A, FAM131C, MRPS30, TNS2, VN1R2, CCKBR, TSPAN5, KLHL36, PPP1R2B, WNT5A, SSX8P, PLCXD2, ZFP2, GSTM5, CD44, MAPKAPK3, PCOLCE,
FOXD4L1, ALDH1L2, HAVCR2, GALNT14, NME1-NME2, SLC35D3, FAM184B, WNK4, AMZ1, EPHA3, LRRC46, CIITA, SLC43A1, GPRIN3, ZNF169, STEAP1, GAB4, EPHA6, VN1R3, RAB39A, PCDH11Y, SLC13A4, CLMP, CERS1, PALM3,
FOXD4L3, TTBK2, GFER, PHACTR1, CHODL, EDNRA, ALPG, ZIC1, ALDH8A1, SPINK6, TRIM62, IFRD2, RADIL, ADCY9, MAST1, VWA2, NFKBIZ, YRDC, ZIC5, SRM, B3GAT2, PCDH11X, NBL1, SOX12, MMP9,
FADS3, ATAD3B, ACOT11, CCND1, CCN6, TMEM121B, STC2, CALR3, RBM44, ZNF852, ENTREP2, NDRG1, PPM1L, SSX4, LRP5, TMEM47, SLC24A2, RUMY3, ZSCAN5A, ESRRG, AP3S1, ANO5, AQP4, EPPK1, OTUD6A,
TRIM47, DOK3, DTX4, GLRX2, PNPLA5, SP140, OR11A1, INPP5J, MBD6, CNTD1, DGKZ, ALX4, DOHH, RNF103-CHMP3, DYNLL2, TEX14, TERT, HMBOX1, TNFSF9, ZSCAN5C, POU4F1, INHBB, CDH7, MCAT, SLC25A28,
CCM2, PCDHGA11, CMPK2, ATAD3A, ADORA2A, KLHL41, CALHM1, DIRAS1, TMEM191C, ARMC10, SCG3, ZFAT, PPIP5K2, SMOX, CALCA, NKD2, JTB, PWWP2B, HOMER3, RPP25, CLEC4E, HYAL4, RAPGEFL1, PHF21B, GASK1A,
LRAT, REEP4, GSKIP, RSPO2, KCNK2, REP15, P2RY1, SLCO2A1, OSBPL10, PDE10A, TXNL4A, ZNF454, CAPNS2, RPH3AL, ZNF488, KLHL17, ODAD3, ST8SIA4, PROM2, KCND1, SIX1, KCNQ4, THEM6, GSAP, ABCA9,
ITGAL, FAM86B2, TRPV2, PKMYT1, ATP6V1E2, SYPL2, RPS6KA4, NOS2, MICOS10-NBL1, TIPARP, HSPA4, LTB4R, SLC4A7, SPX, HESX1, PDSS1, ZKSCAN7, TMEM100, ADGRA2, ARSG, ADAMTSL1, LAT, DLX3, LMF1, ST3GAL6,
MCIDAS, ITGB1BP2, DOK6, NME2P1, HCAR1, FRS3, SPAG8, CLMN, CTAGE9, TMED8, VSIG1, HSPA1L, EVA1C, SLC25A22, SYT15, PDCD2, TXK, SLC39A14, DUSP9, ZNF512B, ARHGEF16, SLC7A9, UGT2B15, NME2, IL12RB2,
PPRC1, FABP2, MYO15A, GREM1, LGI2, ENPP6, JAKMIP1, FUT9, TMC5, HCN3, NWD2, NECTIN1, FPGT, PTGER2, SELENOM, STEAP4, CUX2, SYT1, CTAGE6, SSX6P, PTPRZ1, LIX1, SH2D5, CHMP3, CCDC106,
GABRA5, ZP3, FOXD4L5, SLC25A48, TRAM1L1, ARHGEF19, RUMY2, AURKC, CEBPB, ERN1, PLD6, RPRM, FOS, OLIG2, KLHL29, DISC1, HOXC8, GSDMD, NDNF, CSRNP1, MED25, CDH4, USP43, XRRA1, CDH24,
EEF2KMT, CRMP1, CARMIL2, VSTM2B, TNFSF12-TNFSF13, CSDC2, SLC45A3, KHDRBS3, NPC1L1, PLTP, FLVCR2, NOVA1, PRKAG2, DHX37, MEF2D, INTS13, CACNB4, ETV4, MC2R, NR4A3, NELL2, AMER3, DRC3, GSTM1, PPP1R2,
PPL, FOXI3, PLA2G4A, ERN2, NDST3, SLC24A3, CXCL2, LANCL3, SLC22A17, NRG2, H3C13, FAM133A, TLL2, SLC75A1, NECTIN4, RFNG, ZFR2, PYCR1, ATP23, GSTM2, IL24, SLC6A12, EIF1AX, ATP1A3, PITPNM2,
ADRB2, FAM124A, FBXO33, NAP1L3, PADI4, FAM133B, PCDH20, PHOSPHO2, RCOR2, GLI1, NGRN, PROK2, JAG2, B3GNT4, CCDC112, COG8, KCNIP2, ZSCAN5DP, ANKDD1A, UGT2B7, FBXL19, SH2D3C, HSPA1A, SLC9A9, NKX2-2,
H3C15, CXCL1, PITPNM3, DENND3, HBEGF, SERPINE1, S100A7P3, CD36, ITPKA, DNAJC2, CTAGE4, ALOX12B, VSNL1, TIGD2, CHCHD10, PELI3, ZNF827, ITGAM, HRH4, CTAGE1, UBE2J2, BAHD1, MIA2, NFKB1, LHX6,
RHPN1, UBE2QL1, PAK5, NOTUM, PLLP, CACNA1C, ADAMTSL5, CHST1, TSEN15, CCDC107, NAPRT, NPAS1, C1QL4, EPX, SYNGAP1, ANKRD13B, KREMEN2, PDZRN3, LY6G6D, ZFYVE28, SLC2A4, SAP25, CLN6, TVP23A, ADAM11,
AKR1B15, ID1, BTNL9, SV2B, CACNA2D3, ADAP1, ALG1L2, CDC42SE2, AMDHD2, GCC1, CCDC85A, RPUSD1, TRIM6, ZNF408, UGT2B10, DCAF5, SH3TC2, PPP1R16B, CTRL, MGLL, BARX2, KIF26A, CHL1, STMN4, UGT2B4,
PIK3AP1, SOX8, ZNF444, RHBDL1, ATAD3C, PDX1, SPSB4, PANX2, IGFL4, FAM151B, GDF6, PPFIA2, ZPR1, TACSTD2, GPX2, TCAP, LILRA6, LRFN4, ABCD2, SLC7A6OS, SMIM3, NOX4, CTSO, GALNT18, B3GAT1,
LILRB1, GPR135, HERPUD1, PLA2G2D, PCDH15, PLCXD3, CACNA2D1, DNAAF3, PER1, SULT4A1, KRT6B, SNCG, TLL1, MILR1, XYLT1, SAA4, NAA11, MAPK8IP1, FBF1, ABCA13, CNGA1, SMAD1, FAM86B1, BCHE, CXCL5,
SPOCK1, EPGN, SLC12A8, SLC6A15, STAR, DAGLA, NRG1, B3GNT3, CASKIN1, SPRR1B, ALPI, SIN3B, TLN2, IGFL3, LILRA2, STAG3, DRC2, ITGB4, CPLANE2, MED15, CXXC5, CAPN12, RASGRF2, REEP6, TM4SF1,
MYH3, EFCAB10, RBM15, IQGAP2, CACNA1H, NHERF2, PLCL1, LILRA3, NEFM, SLITRK5, BSN, XKR5, MBLAC2, SLC16A6, HBQ1, LMOD1, PTPRB, LTK, FST, SLC43A2, SLC38A3, AREG, PACRGL, SERHL2, PLA2G10,
KRTAP19-3, SLC14A1, ZBBX, DYNAP, FBXL16, HHIP, RARA, CHST2, MYO1E, PREX2, SLC52A1, PILRB, MDGA2, IGSF9B, SERHL, G6PC1, HSPA1B, LIN28B, ST8SIA5, KIF26B, SLC13A3, EPHA5, GALNT13, TLR6, CCDC71L,
ZNF354A, KCNH2, BIN1, INPP5D, CCDC85C, DCP1B, TSHZ2, CSK, FGB, RTEL1, LILRB2, BBC3, GPR176, PHF7, PDE3A, UGT2B11, KRT16, UNC79, PLXNC1, LRFN3, LATS1, NPPC, ERF, NUAK2, ST6GALNAC4,
ADRA2C, CELF4, TGFBI, NOL4, RAB40AL, FAM81A, HNF4G, FOXD4L4, LILRA1, CCDC85B, PRDM16, ADAM8, WDR17, IMP4, CDR2L, ZNF236, PANX1, PPM1J, BEGAIN, SSX2, BDH1, DNAH6, UTS2B, SLC8A1, CLEC18C,
PTCH2, GALNT5, KCTD8, BRSK1, DNAAF2, DGKQ, AKAP3, ADAMTS17, SLC26A4, ZSCAN5B, RRS1, ZNF414, FEZF1, HAGHL, CARS2, H3C14, RORB, TUBA8, AMIGO3, SLC25A34, KRTAP19-1, SSX4B, ISM1, KIF17, SSX9P,
TNFRSF11A, RAB3C, TRMT2A, THBS2, LRCH4, RHOXF1, CSRP3, KLB, SIDT1, ASZ1, NPM3, NPAS3, RAB37, RUMY1, DLX1, PLPPR1, SERTM1, PWWP3B, INHBE, EML6, EGF, PRMT9, CBFA2T3, DDX3Y, LZTS1,
PDZK1IP1, AFAP1, KLF16, AKR1B10, SLC1A3, ACTC1, TESC, LILRB5, MEIS1, HTRA4, SHISAL2B, SESN3, CD101, SERPINB2, RSPH10B2, POU2F3, TDRD6, DNAH1, LEAP2, CCND2, FBXO40, EPB41L4A, FJX1, SEMA7A, LDB3,
RGS7, PELI2, PDIA5, POLR3G, TTL, TAL2, OPRK1, RANBP2, GPRIN1, ZNF777, CCDC74A, CXCL6, TMEM132B, GJD4, GPD1, QDPR, PATE2, NSUN2, SH3RF2, TRIM72, SNX29, DACH2, ANO8, RFX1, IL2RA,
TRAP1, NRG3, EIF1AY, CLEC18A, NEGR1, PCDH10, RSAD1, DNAH12, DUSP2, MT3, XBP1, NKAIN1, S100A7, QRICH2, SRRM4, H2AC7, PACRG, SYT10, LRRC7, COL1A1, CCDC102A, TTC7B, AIPL1, NEXMIF, GPR83,
CXCL3, KLF5, PALD1, RPS4X, GRB14, MCRIP2, ATOH8, BNIPL, PRR16, ARHGAP22, SLC5A2, S100A9, TNFSF12, IFI44L, FGFR3, SBNO2, RUMY4, MED26, ZNF18, EPHB1, FBXO32, TMEM145, GIP, CLEC4C, CYP1A1,
RASGRP4, SDF2L1, UBALD1, ENPEP, PRRT4, IGFL2, CDCA4, TMEM191B, EML3, CCDC17, ABCC2, HLA-DOB, SLC15A2, KCNQ5, CNTN1, ENO3, TNFSF4, SNURF, AQP11, BRME1, NKX3-2, PTAFR, LYPD5, ANKK1, ADAM33,
SSX7, ZIC3, LHX9, SYT15B, FAM120C, OSBP2, SLC36A1, SLC24A4, CFAP184, KCNN2, TAFA5, INCA1, KCNB2, ADM2, GHR, CYRIB, CPNE9, CAMKK2, IRGM, ADPRHL1, SPNS1, NUPR1, TDRD1, HOMER2, YY1,
PRLR, ETV3, RASL11A, DLGAP1, HK2, COTL1, PISD, SGCD, GLB1L, MORN1, GJA3, EARS2, AHDC1, GPER1, STEAP1B, COL11A2, SYDE2, EGLN3, NEFH, TMEM171, KCTD1, TMPPE, KLF7, PABPC4L, FOXD4L6,
KRT6C, GLS2, ACAP3, C2, ANKS1B, ALG1, ZNF136, SCN1B, GAB2, CNIH3, HRC, HSPH1, LRP1, UGT2B28, PPARGC1A, E4F1, FAM171A2, BOP1, LPAR3, TMEM236, TBX1, ANKLE1, RCN3, NAP1L2, CLEC2D,
PAPOLB, S100A6, IFNK, TMEM150A, FABP6, DAPP1, MAP1S, ETF1, ASPHD2, SH3PXD2B, GPR4, CDNF, IL15RA, SPTBN4, TMEM229A, KLRG2, SSX5, PADI2, SNX29P2, SSX2B, CYP27B1, FHOD1, ALPP, FILIP1L, TEDC1,
B3GNT7, SERPINB7, ARL10, EHD3, USP9Y, PDCD2L, LY6G5B, CHRNA5, CFAP69, ZNF219, SRXN1, SLC52A2, LAT2, PPP3CC, FNDC1, SEMA6C, CD3G, FOSL1, KMO, MNT, RASL10A, ZC3H12B, SENP3, SSX1, RAB40B,
TPPP, LHFPL5, DGKB, TRERF1, TMEM86A

Gene set: PMC5987482-12864 2018 4810 MOESM5 ESM.xlsx-Iso3 Up Down-Unnamed 55
Study: PMC5987482
